Organism: Homo sapiens
Source: Harmonizome dataset Tabula Sapiens Gene-Cell Associations
Set type: cell type
Association: gene-cell type associations by differential expression of gene across cell types
Measurement: gene expression by RNA-seq

Genes (100):
- PTGDR2 (prostaglandin D2 receptor 2)
- SCN3A (sodium voltage-gated channel alpha subunit 3)
- NRIP2 (nuclear receptor interacting protein 2)
- CBLN1 (cerebellin 1 precursor)
- P2RX3 (purinergic receptor P2X 3)
- COX4I2 (cytochrome c oxidase subunit 4I2)
- NFASC (neurofascin)
- HAPLN2 (hyaluronan and proteoglycan link protein 2)
- P2RY14 (purinergic receptor P2Y14)
- HIGD1B (HIG1 hypoxia inducible domain family member 1B)
- HEYL (hes related family bHLH transcription factor with YRPW motif like)
- RGS5 (regulator of G protein signaling 5)
- ELAVL3 (ELAV like RNA binding protein 3)
- GJA4 (gap junction protein alpha 4)
- COLEC11 (collectin subfamily member 11)
- RGL3 (ral guanine nucleotide dissociation stimulator like 3)
- PLA2G5 (phospholipase A2 group V)
- GRIP2 (glutamate receptor interacting protein 2)
- FGF1 (fibroblast growth factor 1)
- KCNAB1 (potassium voltage-gated channel subfamily A regulatory beta subunit 1)
- RGS7BP (regulator of G protein signaling 7 binding protein)
- CCDC3 (coiled-coil domain containing 3)
- ITGA7 (integrin subunit alpha 7)
- CASQ2 (calsequestrin 2)
- ABCC9 (ATP binding cassette subfamily C member 9)
- ATP1A2 (ATPase Na+/K+ transporting subunit alpha 2)
- COXFA4L2 (cytochrome c oxidase hypoxia associated subunit FA4L2)
- FAM162B (family with sequence similarity 162 member B)
- KLHL23 (kelch like family member 23)
- GPAT2 (glycerol-3-phosphate acyltransferase 2, mitochondrial)
- KCNJ8 (potassium inwardly rectifying channel subfamily J member 8)
- NOTCH3 (notch receptor 3)
- EGFLAM (EGF like, fibronectin type III and laminin G domains)
- SLC38A11 (solute carrier family 38 member 11)
- TCF15 (transcription factor 15)
- TBX2 (T-box transcription factor 2)
- SCN4B (sodium voltage-gated channel beta subunit 4)
- RGS6 (regulator of G protein signaling 6)
- PTP4A3 (protein tyrosine phosphatase 4A3)
- CACNA1A (calcium voltage-gated channel subunit alpha1 A)
- MYH11 (myosin heavy chain 11)
- PACSIN2 (protein kinase C and casein kinase substrate in neurons 2)
- WNT6 (Wnt family member 6)
- CACNA1H (calcium voltage-gated channel subunit alpha1 H)
- ARHGEF25 (Rho guanine nucleotide exchange factor 25)
- GPR83 (G protein-coupled receptor 83)
- SEMA5B (semaphorin 5B)
- NGF (nerve growth factor)
- PDE7B (phosphodiesterase 7B)
- HES4 (hes family bHLH transcription factor 4)
- WTIP (WT1 interacting protein)
- RCAN2 (regulator of calcineurin 2)
- RASD2 (RASD family member 2)
- GPR20 (G protein-coupled receptor 20)
- SERPINI1 (serpin family I member 1)
- CBFA2T3 (CBFA2/RUNX1 partner transcriptional co-repressor 3)
- TOX2 (TOX high mobility group box family member 2)
- PABPN1L (PABPN1 like, cytoplasmic)
- SLC2A4 (solute carrier family 2 member 4)
- MOCS1 (molybdenum cofactor synthesis 1)
- GABBR2 (gamma-aminobutyric acid type B receptor subunit 2)
- FRY (FRY microtubule binding protein)
- SGIP1 (SH3GL interacting endocytic adaptor 1)
- MFGE8 (milk fat globule EGF and factor V/VIII domain containing)
- FLNA (filamin A)
- APOL5 (apolipoprotein L5)
- PDE3A (phosphodiesterase 3A)
- PLCE1 (phospholipase C epsilon 1)
- PDE1B (phosphodiesterase 1B)
- SPARCL1 (SPARC like 1)
- CYSLTR2 (cysteinyl leukotriene receptor 2)
- IGFBP7 (insulin like growth factor binding protein 7)
- KCNMB1 (potassium calcium-activated channel subfamily M regulatory beta subunit 1)
- ITIH5 (inter-alpha-trypsin inhibitor heavy chain 5)
- ARHGEF17 (Rho guanine nucleotide exchange factor 17)
- DTX3 (deltex E3 ubiquitin ligase 3)
- GUCY1A2 (guanylate cyclase 1 soluble subunit alpha 2)
- FBXL13 (F-box and leucine rich repeat protein 13)
- HTR1F (5-hydroxytryptamine receptor 1F)
- RERGL (RERG like)
- PDGFRB (platelet derived growth factor receptor beta)
- GRK5 (G protein-coupled receptor kinase 5)
- PLCL1 (phospholipase C like 1 (inactive))
- PGF (placental growth factor)
- CRHR2 (corticotropin releasing hormone receptor 2)
- NRGN (neurogranin)
- FOXS1 (forkhead box S1)
- MYL9 (myosin light chain 9)
- PPP1R14A (protein phosphatase 1 regulatory inhibitor subunit 14A)
- TINAGL1 (tubulointerstitial nephritis antigen like 1)
- PDE1C (phosphodiesterase 1C)
- ID3 (inhibitor of DNA binding 3)
- TPM2 (tropomyosin 2)
- C1QTNF1 (C1q and TNF related 1)
- VSTM4 (V-set and transmembrane domain containing 4)
- KCNA5 (potassium voltage-gated channel subfamily A member 5)
- EPS8 (EGFR pathway substrate 8, signaling adaptor)
- AKAP6 (A-kinase anchoring protein 6)
- ISYNA1 (inositol-3-phosphate synthase 1)
- SYNM (synemin)

Set: Heart-smooth muscle cell
smooth muscle cell from heart associated with CL_0000192 (Tabula Sapiens)
